Organism: Homo sapiens
Source: Enrichr library Elsevier Pathway Collection
Set type: genes taking part in a curated pathway
Resource: http://www.transgene.ru/disease-pathways/

Genes (57):
CDK4, FOS, ERBB2, RB1, RAF1, CDK6, CREB1, SMAD3, ITPR1, LIF, EGF, VEGFA, PLCG1, HMGA2, PTTG1, SP1, IL6ST, LIFR, PRL, GRB2, MAPK3, EGFR, SMAD2, PIK3CA, FGF2,
E2F1, GAB1, PIK3R1, GNAS, CDKN2C, AIP, MAP2K1, DRD2, RASGRF1, MAPK1, CDKN1B, VIPR1, CDKN1A, JUN, TRH, TRHR, NRG1, CCNB2, ERBB3, CDK2, MEN1, VIP, SMAD4, MAP2K2, HRAS,
PREB, POU1F1, BRAF, PDE4A, RASGRP1, SHC1, GNAI3

Gene list: Prolactinoma Overiew
